GO term: retrotransposition
Species: Homo sapiens
Database: Gene Ontology annotations
Description: A type of transposition in which a transposable element (transposon) copies and pastes itself into a different genomic location by transcription and convertsion of the transcribed RNA back into DNA through reverse transcription.
Identifier: GO:0032197
Synonyms: Class I transposition; retrotransposon transposition; RNA-mediated transposition; transposition via RNA intermediate; transposition, RNA-mediated
Parent terms: is a transposition
Aspect: biological process
Evidence codes: IBA biological aspect of ancestor; IDA direct assay; IEA electronic annotation; IMP mutant phenotype

Genes annotated directly (3):
- L1RE1: involved in, IMP PMID:16183655; IMP PMID:28806172; IDA PMID:30122351; IBA; 1 more
- L1TD1 (LINE1 type transposase domain containing 1): involved in, IBA
- O00370: involved in, IDA PMID:7516468; IMP PMID:8945517
